Regulator: KLF4 (KLF transcription factor 4)
Species: Homo sapiens
Database: RegNetwork

Targets (45):
- ALPI (alkaline phosphatase, intestinal)
- ATF3 (activating transcription factor 3)
- BDKRB2 (bradykinin receptor B2)
- BIRC5 (baculoviral IAP repeat containing 5)
- CCNB1 (cyclin B1)
- CCND1 (cyclin D1)
- CD14 (CD14 molecule)
- CDH1 (cadherin 1)
- CDH5 (cadherin 5)
- CDKN1A (cyclin dependent kinase inhibitor 1A)
- CDKN1B (cyclin dependent kinase inhibitor 1B)
- CDKN1C (cyclin dependent kinase inhibitor 1C)
- CDX2 (caudal type homeobox 2)
- CREBBP (CREB binding lysine acetyltransferase)
- CYP1A1 (cytochrome P450 family 1 subfamily A member 1)
- ELK1 (ETS transcription factor ELK1)
- GDF15 (growth differentiation factor 15)
- GPA33 (glycoprotein A33)
- HBA1 (hemoglobin subunit alpha 1)
- HBA2 (hemoglobin subunit alpha 2)
- HDAC5 (histone deacetylase 5)
- HDC (histidine decarboxylase)
- HSPA8 (heat shock protein family A (Hsp70) member 8)
- IFITM3 (interferon induced transmembrane protein 3)
- IL1B (interleukin 1 beta)
- IL6 (interleukin 6)
- IVL (involucrin)
- KLF6 (KLF transcription factor 6)
- KRT19 (keratin 19)
- LAMA1 (laminin subunit alpha 1)
- LAMA3 (laminin subunit alpha 3)
- LXN (latexin)
- MMP2 (matrix metallopeptidase 2)
- NANOG (Nanog homeobox)
- ODC1 (ornithine decarboxylase 1)
- PFKP (phosphofructokinase, platelet)
- RARA (retinoic acid receptor alpha)
- SOD1 (superoxide dismutase 1)
- SP1 (Sp1 transcription factor)
- TAGLN (transgelin)
- THBD (thrombomodulin)
- TP53 (tumor protein p53)
- VDR (vitamin D receptor)
- VEGFA (vascular endothelial growth factor A)
- ZNF750 (zinc finger protein 750)
